# Chemokine receptor family

Organism: Homo sapiens
Source: Harmonizome dataset InterPro Predicted Protein Domain Annotations
Set type: protein domain
Association: protein-protein domain associations by sequence similarity to domain signatures
Measurement: association by computational motif search

Genes (24):
- ACKR2 (atypical chemokine receptor 2)
- ACKR3 (atypical chemokine receptor 3)
- ACKR4 (atypical chemokine receptor 4)
- CCR1 (C-C motif chemokine receptor 1)
- CCR10 (C-C motif chemokine receptor 10)
- CCR2 (C-C motif chemokine receptor 2)
- CCR3 (C-C motif chemokine receptor 3)
- CCR4 (C-C motif chemokine receptor 4)
- CCR5 (C-C motif chemokine receptor 5)
- CCR6 (C-C motif chemokine receptor 6)
- CCR7 (C-C motif chemokine receptor 7)
- CCR8 (C-C motif chemokine receptor 8)
- CCR9 (C-C motif chemokine receptor 9)
- CCRL2 (C-C motif chemokine receptor like 2)
- CMKLR1 (chemerin chemokine-like receptor 1)
- CX3CR1 (C-X3-C motif chemokine receptor 1)
- CXCR1 (C-X-C motif chemokine receptor 1)
- CXCR2 (C-X-C motif chemokine receptor 2)
- CXCR3 (C-X-C motif chemokine receptor 3)
- CXCR4 (C-X-C motif chemokine receptor 4)
- CXCR5 (C-X-C motif chemokine receptor 5)
- CXCR6 (C-X-C motif chemokine receptor 6)
- RGR (retinal G protein coupled receptor)
- XCR1 (X-C motif chemokine receptor 1)

Link: https://www.ebi.ac.uk/interpro/entry/IPR000355
